THANATOPHORIC DYSPLASIA, TYPE I (disorder)
Homo sapiens, Enrichr library DisGeNET

Set type: genes associated with a disease
Resource: https://www.disgenet.org

Genes (18):
- CTLA4 (cytotoxic T-lymphocyte associated protein 4)
- TNFRSF18 (TNF receptor superfamily member 18)
- CD38 (CD38 molecule)
- HSPG2 (heparan sulfate proteoglycan 2)
- PTH (parathyroid hormone)
- HP (haptoglobin)
- EPHB2 (EPH receptor B2)
- FGF2 (fibroblast growth factor 2)
- PTRH1 (peptidyl-tRNA hydrolase 1 homolog)
- BCL2 (BCL2 apoptosis regulator)
- FGFR3 (fibroblast growth factor receptor 3)
- FGF9 (fibroblast growth factor 9)
- ACHE (acetylcholinesterase (Yt blood group))
- TNF (tumor necrosis factor)
- HRAS (HRas proto-oncogene, GTPase)
- TLX1NB (TLX1 neighbor)
- MAPK1 (mitogen-activated protein kinase 1)
- STAT1 (signal transducer and activator of transcription 1)
